# SULFINPYRAZONE

Organism: Homo sapiens
Source: Enrichr library DGIdb Drug Targets 2024
Set type: protein targets of a drug or compound
Resource: https://dgidb.org/

Genes (9):
- EHMT2 (euchromatic histone lysine methyltransferase 2)
- ALDH1A1 (aldehyde dehydrogenase 1 family member A1)
- ABCC2 (ATP binding cassette subfamily C member 2)
- ABCC1 (ATP binding cassette subfamily C member 1 (ABCC1 blood group))
- VDR (vitamin D receptor)
- CYP3A4 (cytochrome P450 family 3 subfamily A member 4)
- FPR1 (formyl peptide receptor 1)
- HPGD (15-hydroxyprostaglandin dehydrogenase)
- KDM4E (lysine demethylase 4E)
